# lysosome to ER cholesterol transport

Organism: Sus scrofa
Source: Gene Ontology annotations
Aspect: biological process
Evidence codes: IEA electronic annotation

The directed movement of cholesterol, cholest-5-en-3-beta-ol, or cholesterol-containing compounds, from the lysosome to the endoplasmic reticulum.

Genes annotated directly: involved in, IEA (4):
RILP, OSBPL1A, NPC1, DCTN1

Identifier: GO:0090120
Synonyms: lysosome to endoplasmic reticulum cholesterol transport
Parent terms: is a lysosomal transport; is a vesicle-mediated transport; is a intracellular cholesterol transport
